Relations of Homo sapiens IGFALS in MSigDB transcription factor motif sets, through Pathway Commons

IGFALS has its expression controlled by CEBPD; DBP; FOXA1; KLF12; STAT1; STAT5B.